Gene set: MDA-MB-330
Species: Homo sapiens
Database: Harmonizome dataset Klijn et al., Nat. Biotechnol., 2015 Cell Line Gene Mutation Profiles
Description: disease: carcinoma (mammary gland primary) (Cell Line Ontology, CLO_0007635)
Set type: cell line
Association: gene-cell line associations by mutation of gene in cell line
Measurement: single nucleotide polymorphism by microarray

Genes (103):
- AGRN (agrin)
- AKAP9 (A-kinase anchoring protein 9)
- ANK3 (ankyrin 3)
- ANKFY1 (ankyrin repeat and FYVE domain containing 1)
- AP2A1 (adaptor related protein complex 2 subunit alpha 1)
- BCAS3 (BCAS3 microtubule associated cell migration factor)
- BCL9 (BCL9 transcription coactivator)
- BDNF (brain derived neurotrophic factor)
- BOD1L1 (biorientation of chromosomes in cell division 1 like 1)
- BSG (basigin (Ok blood group))
- C4orf33 (chromosome 4 open reading frame 33)
- CCZ1B (CCZ1B vacuolar protein trafficking and biogenesis associated)
- CDH24 (cadherin 24)
- CELSR2 (cadherin EGF LAG seven-pass G-type receptor 2)
- COX14 (cytochrome c oxidase assembly factor COX14)
- CTDSPL (CTD small phosphatase like)
- CTNNA1 (catenin alpha 1)
- DEGS2 (delta 4-desaturase, sphingolipid 2)
- DHRS7B (dehydrogenase/reductase 7B)
- DPY19L4 (dpy-19 like 4)
- DZIP3 (DAZ interacting zinc finger protein 3)
- ENO2 (enolase 2)
- EZH1 (enhancer of zeste 1 polycomb repressive complex 2 subunit)
- FAAP20 (FA core complex associated protein 20)
- FAM110B (family with sequence similarity 110 member B)
- FAM76B (family with sequence similarity 76 member B)
- FPR3 (formyl peptide receptor 3)
- GCC1 (GRIP and coiled-coil domain containing 1)
- GCOM1 (GCOM1, MYZAP-POLR2M combined locus)
- GJC3 (gap junction protein gamma 3)
- GLYR1 (glyoxylate reductase 1 homolog)
- GMEB2 (glucocorticoid modulatory element binding protein 2)
- GNB1 (G protein subunit beta 1)
- GOLGA4 (golgin A4)
- GSTZ1 (glutathione S-transferase zeta 1)
- HDDC3 (HD domain containing 3)
- HEATR1 (HEAT repeat containing 1)
- HECTD1 (HECT domain E3 ubiquitin protein ligase 1)
- HIVEP1 (HIVEP zinc finger 1)
- IFITM10 (interferon induced transmembrane protein 10)
- IL4R (interleukin 4 receptor)
- INCA1 (inhibitor of CDK, cyclin A1 interacting protein 1)
- INTS12 (integrator complex subunit 12)
- KIF4B (kinesin family member 4B)
- LPP (LIM domain containing preferred translocation partner in lipoma)
- LTBP1 (latent transforming growth factor beta binding protein 1)
- MFAP2 (microfibril associated protein 2)
- MIA3 (MIA SH3 domain ER export factor 3)
- MKI67 (marker of proliferation Ki-67)
- MYH9 (myosin heavy chain 9)
- MYORG (myogenesis regulating glycosidase)
- NBEA (neurobeachin)
- NDUFAF1 (NADH:ubiquinone oxidoreductase complex assembly factor 1)
- NKD2 (NKD inhibitor of Wnt signaling pathway 2)
- NPC2 (NPC intracellular cholesterol transporter 2)
- NPEPPS (aminopeptidase puromycin sensitive)
- NSD1 (nuclear receptor binding SET domain protein 1)
- PAGE2 (PAGE family member 2)
- PCDHB4 (protocadherin beta 4)
- PDZRN3 (PDZ domain containing ring finger 3)
- PEX10 (peroxisomal biogenesis factor 10)
- PHACTR2 (phosphatase and actin regulator 2)
- PIERCE2 (piercer of microtubule wall 2)
- PIEZO2 (piezo type mechanosensitive ion channel component 2)
- PIKFYVE (phosphoinositide kinase, FYVE-type zinc finger containing)
- PRKCE (protein kinase C epsilon)
- PTBP1 (polypyrimidine tract binding protein 1)
- PTPN14 (protein tyrosine phosphatase non-receptor type 14)
- R3HCC1 (R3H domain and coiled-coil containing 1)
- REV3L (REV3 like, DNA directed polymerase zeta catalytic subunit)
- RICTOR (RPTOR independent companion of MTOR complex 2)
- RPS6KA5 (ribosomal protein S6 kinase A5)
- SART1 (spliceosome associated factor 1, recruiter of U4/U6.U5 tri-snRNP)
- SLC1A5 (solute carrier family 1 member 5)
- SLC41A2 (solute carrier family 41 member 2)
- SMAD4 (SMAD family member 4)
- SMCHD1 (structural maintenance of chromosomes flexible hinge domain containing 1)
- SMOC1 (SPARC related modular calcium binding 1)
- SPEN (spen family transcriptional repressor)
- ST3GAL5 (ST3 beta-galactoside alpha-2,3-sialyltransferase 5)
- STAT3 (signal transducer and activator of transcription 3)
- SWI5 (SWI5 homologous recombination repair protein)
- SYNJ1 (synaptojanin 1)
- TATDN2 (TatD DNase domain containing 2)
- TLR5 (toll like receptor 5)
- TM9SF1 (transmembrane 9 superfamily member 1)
- TMEM63C (transmembrane protein 63C)
- TNIP2 (TNFAIP3 interacting protein 2)
- TOP2B (DNA topoisomerase II beta)
- TP53 (tumor protein p53)
- TPP2 (tripeptidyl peptidase 2)
- TRIM5 (tripartite motif containing 5)
- UCKL1 (uridine-cytidine kinase 1 like 1)
- UIMC1 (ubiquitin interaction motif containing 1)
- USP45 (ubiquitin specific peptidase 45)
- UTP20 (UTP20 small subunit processome component)
- XPO6 (exportin 6)
- YY1AP1 (YY1 associated protein 1)
- ZNF354A (zinc finger protein 354A)
- ZNF593 (zinc finger protein 593)
- ZNF687 (zinc finger protein 687)
- ZNF707 (zinc finger protein 707)
- ZNF865 (zinc finger protein 865)
